Organism: Schizosaccharomyces pombe
Source: PomBase single-locus phenotype annotations

Genes whose perturbation gives this phenotype (2):
- nhe1 (plasma membrane/prospore membrane sodium ion/proton antiporter Nhe1/Sod2): nhe1delta (deletion, cell growth assay) PMID:1314171
- pdf1 (palmitoyl protein thioesterase/ dolichol pyrophosphate phosphatase fusion protein Pdf1): pdf1-D245A (amino_acid_mutation, Not assayed or wild type, cell growth assay) PMID:15075260; pdf1-S125A (amino_acid_mutation, Not assayed or wild type, cell growth assay) PMID:15075260

Phenotype: sensitive to alkalinity
A cell phenotype observed in the vegetative growth phase of the life cycle in which cells show increased sensitivity to alkaline pH. Cells stop growing (and may die) at a pH that allows wild type cells to grow.
Identifier: FYPO:0000723
Synonyms: decreased growth during cellular response to alkalinity; decreased vegetative cell population growth during cellular response to alkalinity; hypersensitive to alkalinity; sensitive to alkalinity during vegetative growth
Parent terms: is a sensitive to stress during vegetative growth
